# CM-082

Organism: Homo sapiens
Source: DGIdb

Targets (4):
- FLT3 (fms related receptor tyrosine kinase 3): inhibitor; ChEMBL
- KDR (kinase insert domain receptor): inhibitor; ChEMBL
- KIT (KIT proto-oncogene, receptor tyrosine kinase): inhibitor; ChEMBL
- PDGFRB (platelet derived growth factor receptor beta): inhibitor; ChEMBL
